# gga-mir-9

Organism: Mus musculus
Source: miRecords validated targets

Validated targets (1):
- Foxp1 (forkhead box P1): PMID 21248104
